# ATF3 (activating transcription factor 3) (part 3 of 6)

Organism: Homo sapiens
Source: UniBind robust binding sites
Method: ChIP-seq peaks with a well-placed motif match, within 1000 bases of a transcription start site; from most of the collection's experiments

Genes with a site, most supported first, continued:
ENSG00000253917, MRFAP1L2, LINC02482, MRFAP1L1, RNA5SP152, SLC2A9-AS1, CLNK, RAB28, ENSG00000250634, CPEB2, FBXL5, LAP3, PPARGC1A, ENSG00000289201, LOC124900179, WDR19, ENSG00000249207, RPL37P14, TMEM33, ENSG00000249771, NIPAL1, CNGA1, LOC124900886, LNX1, EXOC1,
MRPL22P1, UGT2B7, RNU6-784P, SLC4A4, CCNG2, MRPL1, BMP2K-DT, PRKG2-AS1, ENOPH1, SEC31A, COPS4, AC073840.1, HELQ, MRPS18C, CDS1, MAPK10, PTPN13, NUDT9, SPP1, ABCG2, PPM1K, PPM1K-DT, PDLIM5, PPA2, CYP2U1-AS1,
RPL34, RPL34-DT, MCUB, PLA2G12A, AP1AR, ENSG00000260526, MAD2L1, ENSG00000250938, BLTP1, INTU, ENSG00000280711, PES1P1, AC015631.1, NDUFC1, NAA15, RAB33B, RAB33B-AS1, TBC1D9, ENSG00000273472, RN7SKP235, AC092435.1, NR3C2, TMEM154, NPY1R, ENSG00000251445,
AGA, LRP2BP, ANKRD37, SORBS2, MARCHF6, LINC01513, LINC02212, AC034223.1, LOC124900637, SLC1A3, LINC02104, ENSG00000248668, FBXO4, NDUFS4, ENSG00000280159, GPX8, GPBP1, ENSG00000289152, ADAMTS6, PPWD1, ERBIN, LOC124900212, MAST4, SLC30A5, MARVELD2,
LINC02056, ENSG00000271714, IQGAP2, IQGAP2-AS1, F2RL2, ENSG00000249372, SCAMP1, ARSB, ENSG00000250330, ENSG00000205464, ST13P12, ADGRV1, MIR583HG, PAM, AC024587.2, TMEM232, STARD4-AS1, NREP, PRR16, SRFBP1, SNCAIP-AS3, ENSG00000250602, LYRM7, MIR3936, SAR1B,
ENSG00000287067, AC106791.2, FAM13B, PSD2-AS1, ANKHD1, ANKHD1-EIF4EBP3, SRA1, APBB3, SLC35A4, MIR6831, ENSG00000228737, FGF1, SH3RF2, GRXCR2, SPINK13, GRPEL2, ENSG00000285736, ENSG00000254333, LOC100652758, HAVCR1, AC091979.2, LOC124900203, LINC01847, AC091820.2, LINC01366,
LOC100128059, LINC01411, RAB24, PRELID1, TMED9, PROP1, NHP2, ENSG00000289726, CLK4, ZFP62, LINC01962, GMDS, GMDS-DT, ENSG00000288860, AL158817.1, RREB1, ENSG00000219993, SNRNP48, TFAP2A-AS2, TFAP2A, HIVEP1, MCUR1, ENSG00000285639, AL353152.2, E2F3,
SLC17A2, H2BC4, ENSG00000291336, ENSG00000291338, LOC101928743, LOC105374988, H2BC11, H2BC15, H2AC15, LINC02569, MRPS18B, PPP1R10, APOM, BAG6, LSM2, CFB, ENSG00000225914, HSD17B8, HMGA1, SMIM29, SMIM29-AS1, ATP6V1FP1, FKBP5, CLPSL2, MAPK14,
CCDC167, TREML2, MIR6780B, VEGFA, SUPT3H, CD2AP, ENSG00000270761, EFHC1, GSTA4, RN7SK, KILH, PRIM2, CD109, CD109-AS1, COL12A1, ENSG00000230309, IBTK, UBE3D, ME1, CYB5R4, PKMP3, AKIRIN2, PNRC1, HACE1, ENSG00000271099,
PDSS2, ENSG00000272476, OSTM1, ZBTB24, ZBTB24-DT, TRAF3IP2, FYN, ENSG00000236347, LINC02541, ENSG00000234117, ENSG00000218180, MTCL3, ENSG00000255330, AKAP7, ARG1, ENPP3, LINC01013, ENSG00000280155, SLC18B1, ENSG00000236703, IFNGR1, CCDC28A, CCDC28A-AS1, LTV1, UTRN,
ENSG00000289850, ENSG00000289045, PCMT1, RAET1E, TFB1M, EZR, EZR-AS1, QKI, ENSG00000270419, SFT2D1, LOC100289495, RPS6KA2-IT1, PHF10, AL354892.1, AL354892.2, ADAP1, TMEM184A, AC072054.1, RNF216P1, FSCN1, AC011287.1, ETV1, ANKMY2, BZW2, LINC02889,
SNX13, ENSG00000279048, HDAC9, SNHG26, SNORD93, ENSG00000288962, LINC02981, ENSG00000286507, HOXA7, HIBADH, TAX1BP1, TAX1BP1-AS1, AC005154.4, DPY19L1, SEPTIN7, SEPTIN7-DT, SFRP4, RALA, AC004837.4, ENSG00000188185, LOC124901619, LINC03211, SUN3, DDC-AS1, VOPP1,
ENSG00000272693, LINC03011, RABGEF1, ENSG00000232546, AUTS2, CT66, CLDN4, GNAI1, LOC100420647, SEMA3A, RPL7P30, AC005009.1, TMBIM7P, AC000065.2, GNGT1, SLC25A13, RNU6-532P, TAC1, BRI3, ZNF789, ZSCAN25, AZGP1, MCM7, AP4M1, LAMTOR4,
ENSG00000288976, PPP1R35, PPP1R35-AS1, RNU6-1136P, ENSG00000228393, ENSG00000239569, SRPK2, EFCAB10, NAMPT, NAMPT-AS1, PRKAR2B, DLD, CAV1, MET, RNA5SP241, FEZF1, FEZF1-AS1, ASB15, HILPDA, HILPDA-AS1, ENSG00000273184, FLNC, LINC00513, TMEM140, CNOT4,
STMP1, NDUFB2, NDUFB2-AS1, TRBV8-1, TPK1, ZNF783, ABCB8, SLC4A2, AGAP3, ACTR3B, ENSG00000289146, EN2, EN2-DT, RNF32, RNF32-DT, LMBR1, MFHAS1, AC079200.1, DLC1, SLC7A2-IT1, ENSG00000245281, LOC100128993, AC105206.1, BIN3, AC107373.3,
STMN4, LOC101929470, RBPMS, RBPMS-AS1, TTI2, SNORD13, NSD3, AC087623.2, ANK1, KAT6A, SLC20A2, MCM4, YTHDF3, ENSG00000270673, AC084082.1, COPS5, SLCO5A1, SLCO5A1-AS1, ENSG00000253173, ENSG00000213003, AC111149.2, LINC01111, PKIA, MRPS28, RPS5P5,
E2F5, ENSG00000254182, PDP1, MIR378D2HG, MIR378D2, TP53INP1, YWHAZ, SLEAR, ENSG00000253395, AZIN1, ENSG00000253320, UTP23, AC037486.1, DERL1, LOC101927588, LINC00861, SOD1P3, EFR3A, LINC01300, TSNARE1, AC134682.1, ARC, ENSG00000289411, THEM6, LNCOC1,
ENSG00000253196, ZFTRAF1, AC084125.1, ZNF250, DOCK8, KANK1, SPATA6L, ENSG00000237553, PDCD1LG2, DMAC1, BNC2, FOCAD, AL451137.2, DCAF12, GALT, ENSG00000258728, VCP, PABIR1, AL135924.2, ZFAND5, ENSG00000288865, ASPN, BICD2, ZNF169, HSD17B3-AS1,
PRXL2C, CTSV, ANP32B, TEX10, ZNF189, MRPL50, RNF20, PALM2AKAP2, ZNF483, LRRC37A5P, RNU6-1013P, SLC31A2, RNF183, AKNA, WHRN, TNC, TRAF1, LHX6, STRBP, GOLGA1, AL356309.2, SNORA65, NAIF1, AL360268.1, CIZ1,
TRUB2, COQ4, SLC27A4, TBC1D13, SH3GLB2, HMCN2, POMT1, GFI1B, GTF3C5, LOC105376306, RXRA, MIR4669, SEC16A, C9orf163, EDF1, MAN1B1, MAN1B1-DT, DPP7, TUBB4B, EXD3, NOXA1, MT-TF, MT-RNR1, AKAP17A, HCCS,
HCCS-DT, RAB9A, ASB11, CLTRN, ENSG00000285602, CA5BP1, AP1S2, TXLNG, RPS6KA3, ACOT9, ZNF674-AS1, ZNF674, RNU6-707P, RBM3, AC115618.1, VN1R110P, USP27X-DT, USP27X, HUWE1, PFKFB1, YIPF6, ENSG00000289038, SNX12, CXorf65, CHIC1,
MAP2K4P1, ATP7A, ENSG00000248503, TCEAL8, BEX2, TCEAL7, BEX3, LL0XNC01-250H12.3, TCEAL1, CLDN2, NXT2, LOC124900490, DOCK11, LINC01285, LONRF3, OR5BH1P, RTL8A, RAB39B, VAMP7, EIF1AY, TTTY10, MRPL20, GNB1-DT, AL139246.4, CEP104,
DFFB, ZBTB48, ENSG00000228750, ENSG00000270330, ERRFI1, RNA5SP40, AL928921.1, PIK3CD-AS2, MASP2, FBXO44, ENSG00000276470, LINC02766, ENSG00000226166, TMEM51, TMEM51-AS1, DDI2, ZBTB17, SZRD1, MICOS10, MICOS10-DT, ENSG00000270136, RN7SL304P, PLA2G2C, ENSG00000226664, AL139254.3,
EIF4G3, ALPL, AL031428.1, LUZP1, ENSG00000289014, HNRNPR, LOC107984928, RPL11, IFNLR1, RCAN3, PAFAH2, GPATCH3, ENSG00000233975, IFI6, XKR8, ENSG00000229388, AL360012.1, RNU11, AC092265.1, LOC400748, ENSG00000232768, ENSG00000229167, DCDC2B, EIF3I, TMEM234,
LCK, RBBP4, TSLIG1, AC114489.1, AK2, SMIM12, MIR4255, MTF1, GJA9, ENSG00000274944, ENSG00000235549, AKIRIN1, MFSD2A, CAP1, TMCO2, ZMPSTE24, ENSG00000259943, LOC100128362, AL391730.2, GUCA2B, CCDC30, ENSG00000288955, CFAP144, ARTN, ERI3,
RPS8, AL592166.1, SNORD55, SNORD46, TOE1, MUTYH, PRDX1, GPBP1L1, TMEM69, ENSG00000227857, ENSG00000225779, C1orf185, AL050343.2, RN7SL290P, ENSG00000230953, LOC100652967, DHCR24, AC096536.2, LINC01767, C8A, AK2P1, LOC101926907, NFIA-AS2, NFIA, LINC01739,
AL162400.3, ROR1-AS1, CACHD1, ENSG00000233877, JAK1, PDE4B, SERBP1, HNRNPCP9, AL691520.1, LRRC40, SRSF11, ZRANB2-DT, ENSG00000224493, ST6GALNAC3, RNA5SP22, ADGRL2, TTLL7, SAMD13, SSX2IP, BCL10, ENSG00000223653, AC092807.3, CCN1, ZNHIT6, KYAT3,
RBMXL1, GBP3, GBP1, ENSG00000234518, GBP1P1, LRRC8B, AL596214.1, AC104836.1, EVI5, RPL5, BCAR3, AL049796.1, AGL, RTCA, ENSG00000224616, RNPC3, RNPC3-DT, AL356488.2, SCARNA2, PSMA5, ATXN7L2, CYMP-AS1, CEPT1, DRAM2, CHI3L2,
DENND2D, RAP1A, LINC02884, SLC16A1, ENSG00000226419, RLIMP2, PHTF1, DCLRE1B, AP4B1, AL591742.2, SIKE1, LINC02868, MIR942, TRIM45, WDR3, GDAP2, LOC105378933, AL139420.2, GAPDHP74, PHGDH, REG4, ADAM30, AC239800.2, RNVU1-2A, RNVU1-7,
RNVU1-2, MIR6077, RNVU1-3, RNVU1-27, H2BC21, H2AC20, CIART, ENSG00000289041, ENSG00000253047, ANXA9, LYSMD1, ENSG00000163156, RPS10P6, C2CD4D, ENSG00000234614, SPRR3, ENSG00000234262, S100A14, CRTC2, MIR6737, MIR4258, THBS3-AS1, MIR92B, FDPS, ASH1L,
DAP3, YY1AP1, RAB25, SLC25A44, BGLAP, CRABP2, AL590666.1, ETV3, ENSG00000289484, LINC01133, PEX19, SLAMF7, F11R, ENSG00000228917, APOA2, NR1I3, AL592295.4, ATF6, ATF6-DT, HSD17B7, AL356441.1, MAEL, ENSG00000272205, ADCY10, DCAF6,
ENSG00000229612, SLC19A2, Z99572.1, ENSG00000288139, ENSG00000235303, FMO3, SRP14P4, METTL13, ENSG00000227177, Z97198.1, SERPINC1, RABGAP1L-DT, ENSG00000120341, ANGPTL1, ABL2, SOAT1, NPHS2, RNU5F-2P, ENSG00000229407, ENSG00000289573, RNASEL, ENSG00000226570, PRG4, LINC01036, ENSG00000235083,
ENSG00000232212, BRINP3, BRINP3-DT, RGS2-AS1, RGS2, CDC73, ENSG00000227240, CFHR4, CFHR5, F13B, ENSG00000229989, ENSG00000229747, INAVA, CSRP1-AS1, TIMM17A, KDM5B, MGAT4EP, PPFIA4, LINC01353, LINC00303, AL592146.1, PLEKHA6, FCAMR, YOD1, CD46,
CD34, ENSG00000259815, HSD11B1, RPL21P28, MIR3122, ENSG00000235182, RPS6KC1, PTPN14, RRP15, ENSG00000221571, LINC01352, AL445423.1, AL360013.3, AL513314.2, DISP1, AL929091.1, AL359979.1, FBXO28, DEGS1, NVL, WDR26, ENSG00000229400, DNAH14, LOC102723834, ENSG00000275406,
NUCKS1P1, SNAP47, EGLN1, ENSG00000224436, RN7SL299P, NTPCR, AL355472.3, LINC01354, ENSG00000228044, ENSG00000286263, EXO1, ENSG00000288723, MAP1LC3C, MIR4677, RN7SL148P, ENSG00000225401, COX20, BX323046.2, ENSG00000272195, OR2T10, SH3BP5L, MIR3124, DIP2C-AS1, WDR37, LINC00200,
ENSG00000278419, ENSG00000229672, LOC124900291, AKR1C4, AL355303.2, AL355303.1, FBH1, IL15RA, PFKFB3, ENSG00000201581, LINC00707, ENSG00000285988, ENSG00000270811, ENSG00000289239, ENSG00000289897, ORMDL1P1, RNU6ATAC39P, SEPHS1, ENSG00000289585, DCLRE1C, MEIG1, TRDMT1, SLC39A12, NEBL, ENSG00000231920,
ENSG00000223984, DNAJC1, COMMD3, COMMD3-BMI1, AL158211.3, ENSG00000279819, PIP4K2A, RNU6-413P, ENSG00000277563, ENSG00000279029, ABI1, ACBD5, AL160291.1, LINC02652, SVIL, ENSG00000288874, DNM1P17, ENSG00000234811, RNU7-22P, ENSG00000228816, ITGB1, FXYD4, ENSG00000223910, ENSG00000236442, NCOA4,
PRKG1-AS1, IPMK, CISD1, AL592430.1, EGR2, CTNNA3, DNAJC12, RPL12P8, SUPV3L1, TACR2, TYSND1, SAR1A, SGPL1, ENSG00000289738, PSAP, DDIT4, MIR4676, MRPS16, ENSG00000227540, RNU6-833P, BMS1P4-AGAP5, GLUD1P3, BMS1P4, ENSG00000290737, SEC24C,
LOC124902453, VDAC2, COMTD1, AC010997.3, RN7SL284P, POLR3A, TMEM254, ENSG00000230091, LINC00857, BMPR1A, SNCG, SHLD2, ENSG00000286445, CFL1P1, ENSG00000237205, ANKRD22, ACTA2, ENSG00000233292, CH25H, LOC124902477, IFIT1, PCGF5, PPP1R3C, CPEB3, ENSG00000236493,
RBP4, LGI1, BLNK, TM9SF3, RRP12, ABCC2, DNMBP-AS1, CHUK, ENSG00000227492, CWF19L1, KAZALD1-DT, LBX1-AS1, NPM3, LDB1, GBF1, NFKB2, C10orf95, C10orf95-AS1, TRIM8, ARL3, SFXN2, CNNM2, LOC107984265, PCGF6, CFAP43,
CFAP58, XPNPEP1, ADD3, ADD3-AS1, MIR548E, ENSG00000288938, ACSL5, ZDHHC6, VTI1A, ENSG00000234017, HABP2, CASP7, CCDC186, MIR2110, ENSG00000228169, RNU6-1121P, AL356419.1, FAM204A, AL139407.1, ENSG00000226864, AC063960.1, RNU6-728P, PLEKHA1, FAM24B-CUZD1, FAM24B,
C10orf88B, HMX3, BUB3, ENSG00000227586, CTBP2, C10orf90, MGMT, LINC01164, CFAP46, TALDO1, SLC25A22, CHID1, AC051649.1, OR7E117P, RHOG, STIM1, AC104389.2, TRIM6, TRIM34, TRIM5, OR56A5, OR56A1, SMPD1, HPX, MRPL17,
OR2AG2, OR6A2, TUB-AS1, ENSG00000255159, AC011092.3, ENSG00000254554, CTR9, ZBED5, ZBED5-AS1, LINC02547, ENSG00000254680, TEAD1-AS1, BTBD10, ENSG00000254791, LINC02683, ENSG00000253072, NUCB2, SAAL1, ENSG00000255254, SAA4, SPTY2D1, LGR4, LINC02742, ARL14EP, ARL14EP-DT,
PAX6, LOC124902847, PRRG4, DEPDC7, FBXO3, ENSG00000220204, CD44, CD44-DT, SLC1A2, PAMR1, AL135934.1, TRIM44, MIR3973, LOC100419712, PRDM11, PHF21A, CHRM4, F2, AC021573.1, ENSG00000271350, SLC39A13, PSMC3, AC090559.2, KBTBD4, NDUFS3,
KF459542.1, MIR3161, SSRP1, CTNND1, AP003557.2, ENSG00000289621, GLYATL1, FAM111B, ENSG00000289635, LOC102723575, PRPF19, ENSG00000257052, RNU6-933P, VPS37C, TMEM138, SAXO4, SYT7, LINC02733, EEF1G, ENSG00000289562, TUT1, ENSG00000255508, RNU2-2, SLC22A25, ENSG00000256847,
SLC22A10, ZFTA, STIP1, ENSG00000288852, ENSG00000289486, FKBP2, LOC114841035, ATG2A, BATF2, CDC42EP2, ENSG00000278050, ENSG00000278144, RNASEH2C, AP5B1, SNX32, FIBP, SF3B2, CCS, CCDC87, RBM4B, TOP6BL, LRFN4, PC, GSTP1, FAM86C2P,
GAL, MRGPRF, MRGPRF-AS1, ENSG00000260877, AP007216.2, ENSG00000255539, AP003498.1, ENPP7P8, ENSG00000291247, MIR3165, ANAPC15, ENSG00000256007, ENSG00000285693, FCHSD2, PLEKHB1, PAAF1, LIPT2, LIPT2-AS1, THAP12, GVQW3, CAPN5, GDPD4, GAB2, RNU6-560P, SMCO4,
BKGD, ENSG00000284057, MAML2, ENSG00000281655, WTAPP1, MMP12, ACAT1, AP003027.1, AP002008.1, TEX12, ZBTB16, AP002755.1, NXPE2, CADM1, LINC02703, APOC3, TAGLN, MPZL3, KMT2A, RPS25, TRAPPC4, ENSG00000283704, ENSG00000289124, USP2, SORL1-AS1,
AP001977.1, MIRLET7A2, UBASH3B, AP002762.3, CRTAM, GRAMD1B, SCN3B, OR10S1, OR8G2P, OR8G7P, OR8G5, OR8Q1P, RPL35AP26, DCPS, LOC101929473, PRDM10, PRDM10-DT, B4GALNT3, LOC105369595, NINJ2-AS1, AC004672.2, ENSG00000289832, AC005343.1, TEAD4, CCND2-AS1,
ENSG00000290063, TIGAR, NOP2, USP5, ENO2, EMG1, PHB2, ENSG00000290146, LPCAT3, PEX5, AC018653.1, ENSG00000290059, RPS20P28, M6PR, AC006581.1, A2M, KLRK1-AS1, SMIM10L1, AC134349.1, ENSG00000255790, BORCS5, LOH12CR2, GPRC5A, MIR614, GPRC5D-AS1,
FAM234B, RNA5SP353, ENSG00000244573, ENSG00000290040, AC007655.1, STRAP, PIK3C2G, SLCO1B1, GYS2, AC008250.2, IRAG2, LMNTD1, SSPN-AS1, PPFIBP1, AC009509.2, ENSG00000255951, FAR2-AS1, ETFBKMT, ENSG00000252204, ENSG00000256372, FGD4, PKP2, ENSG00000257718, KIF21A, ENSG00000286576,
SLC2A13, PUS7L, IRAK4, SLC38A4, LOC124900322, HDAC7, AC121338.2, DNAJC22, FAIM2, AQP5-AS1, SMARCD1, COX14, AC074032.1, MIR1293, AC008121.2, SMAGP, CELA1, SCN8A, ENSG00000257389, TNS2, RARG, MYG1, AAAS, ENSG00000285692, HOXC4,
HOXC5, MIR615, COPZ1, OR10AE3P, DNAJC14, TMEM198B, RPS26, AC034102.3, ZC3H10, AC034102.7, ENSG00000274823, ATP5F1B, LOC390332, R3HDM2, R3HDM2-DT, MBD6, AC025165.4, PPM1H, RPSAP52, AC073530.1, NTAN1P3, NUP107, LOC100507250, MDM2, AC025423.1,
CPM, CCT2, MIR3913-1, MIR3913-2, ENSG00000258168, LGR5, ENSG00000257497, NAP1L1, ENSG00000258048, ACSS3, TMTC3, CEP290, ENSG00000252850, LOC105369885, DUSP6, ENSG00000258125, CLLU1, ENSG00000266923, ENSG00000257345, CRADD, MIR7844, VEZT, FGD6, HAL, ENSG00000257878,
TMPO, TMPO-AS1, ACTR6, AC010205.1, CHPT1, AC084398.2, NT5DC3, ENSG00000257327, TXNRD1-AS1, AC089985.1, AC079174.1, AC007695.1, AC007637.1, C12orf76, ANAPC7, ENSG00000279925, VHRT, ATXN2, ATXN2-AS, ALDH2, RPL7AP60, SLC8B1, LINC01234, ENSG00000257476, AC079384.2,
HRK, AC131159.1, TAOK3, RPLP0, POP5, OASL, P2RX7, CAMKK2, KDM2B, CFAP251, ENSG00000289831, OGFOD2, ABCB9, ENSG00000256028, ENSG00000280381, DDX55, AC068790.3, AC068790.2, AC068790.5, ENSG00000178882, AC073593.2, ENSG00000280117, AC122688.5, LINC02375, EP400P1,
GOLGA3, ZNF891, ZNF10, ENSG00000256825, TPTE2-AS1, ENSG00000279695, CDK8, GTF3A, MTIF3, SLC46A3, LINC00572, LINC00365, AL161893.1, ENSG00000236094, FRY, ENSG00000234535, DCLK1, SPART-AS1, ENSG00000215483, RN7SKP2, SLC25A15, RNU6-74P, ENSG00000271216, ENSG00000226519, ENSG00000289852,
TSC22D1, AL138963.4, CPB2, LCP1, SUCLA2, NUDT15, RB1, RB1-DT, PHF11, ENSG00000275559, ENSG00000276089, RPS4XP16, UTP14C, SUGT1, SUGT1-DT, LINC00434, TDRD3, LINC00355, KLF12, AL353660.1, SSR1P2, OBI1, SPRY2, AL354811.2, ENSG00000289878,
TGDS, LINC00391, RNY4P27, CLDN10, MBNL2, DOCK9, UBAC2, UBAC2-AS1, ENSG00000270632, LINC00460, ENSG00000272274, NALF1, ENSG00000229938, ENSG00000236053, IRS2, AL162497.1, LINC03082, ENSG00000289010, ING1, MCF2L, F7, OR4K5, CHD8, TRAV40, TRD-AS1,
TRAJ12, TRAJ11, TRAJ10, LRP10, RNF212B, BCL2L2, ENSG00000289979, SYF2P1, G2E3, RPL12P5, AL161851.2, BAZ1A-AS1, SRP54, MIR4503, FOXA1, TTC6, LOC112268136, LOC100422334, SEC23A, SEC23A-AS1, ARF6, RN7SKP193, ENSG00000258711, ENSG00000258537, FRMD6,
RTRAF, BMP4, ENSG00000285774, LOC440180, ACTR10, PSMA3, LINC01500, ENSG00000258685, JKAMP, PCNX4, PCNX4-DT, ENSG00000258989, PRKCH-AS2, HIF1A, ENSG00000258777, SNAPC1, ENSG00000259093, RHOJ, LOC100420096, PALS1, RPL12P7, ACTN1-DT, SLC39A9, ERH, GTF3AP2,
SIPA1L1-AS1, ENSG00000239544, AC005225.2, YLPM1, ACYP1, GPATCH2L, AC016526.4, AF111169.2, ENSG00000258552, TSHR, GALC, ENSG00000283627, FOXN3, DGLUCY, CCDC88C, CCDC88C-DT, GOLGA5, SERPINA10, SERPINA6, SERPINA1, AL356017.1, LINC02292, AL133467.2, ENSG00000258793, VRK1,
AL162151.3, MEG3, ENSG00000276919, SNORD113-3, ENSG00000225746, SNORD114-5, LOC124903418, SNORD114-19, SNORD114-18, SNORD114-20, SNORD114-23, LOC124903422, LOC124903387, CINP, TECPR2, ANKRD9, TRAF3, AL132712.1, ATP5MJ, CLBA1, NUDT14, ENSG00000257622, IGHD2-15, IGHV1-3, RNU6-466P,
KLF13, SPRED1, AC113146.1, AC013652.2, SRP14, SRP14-DT, AC020658.5, AC013356.3, LOC105376713, INO80, NDUFAF1, MIR626, MFAP1, CTDSPL2, B2M, PATL2, AC051619.7, COXFA4L3, RNA5SP395, MIR7973-1, MIR7973-2, AC023906.3, LOC107983981, PIGB, PIGBOS1,
NEDD4, RFX7, TCF12-DT, AQP9, ENSG00000289948, SLTM, RNF111, RNU6-212P, GCNT3, ENSG00000240163, RAB8B, CA12, RNU5A-1, HACD3, AC011939.2, ENSG00000289992, RAB11A, SMASR, ENSG00000260007, MIR4312, ENSG00000259265, AC027237.4, RPLP1, CELF6, ENSG00000273025,
CSK, ULK3, RPP25, FBXO22, AC090181.2, AC104758.2, SNORA63, DNAJA4, PSMA4, ENSG00000279235, CTSH, BCL2A1, AC016705.3, RAMAC, ENSG00000259404, ENSG00000259609, ENSG00000291062, UBE2Q2P12, LOC102724135, PDE8A, ENSG00000259195, ABHD2, AC013565.3, RNU7-195P, UNC45A,
ENSG00000289017, ENSG00000289464, AC015722.1, AC015660.5, LINS1, CHSY1, LOC124903567, TM2D3, ENSG00000289028, ENSG00000260803, RHBDF1, FAM234A, MIR5587, MIR3176, RAB40C, METTL26, WDR24, LMF1, CRAMP1, IFT140, LINC02124, PGP, ECI1, PDPK1, LOC101929566,
PAQR4, CLDN9, AC108134.2, LINC01569, AC012676.3, HMOX2, NUDT16L1, AC018767.1, TMEM186, AC012178.1, ENSG00000261617, GRIN2A, ATF7IP2, MIR548H2, LITAF, SNN, AC109597.2, ENSG00000262801, ERCC4, ENSG00000262097, MIR193BHG, MIR365A, AC009152.6, XYLT1, ENSG00000280265,
ACSM3, CRYM, PDZD9, EEF2K, ENSG00000260905, NDUFAB1, LOC105371143, TNRC6A, AC109449.1, AC145285.6, AC133550.3, ENSG00000284685, MAZ, AC009133.4, MVP, ASPHD1, ENSG00000247735, ENSG00000261416, SEPTIN1, FBXL19, FBXL19-AS1, ZNF668, AC135050.4, BCKDK, ZNF843,
ENSG00000259856, ABCC11, AC007603.1, HEATR3, ENSG00000259843, TENT4B, ADCY7, AC007728.3, AC009166.3, SOD1P2, ENSG00000261047, LOC102723323, LOC107984901, CES1, OGFOD1, MIR138-2, ENSG00000260148, RNU6-269P, RNU6-1110P, GOT2, ENSG00000245768, EXOC3L1, FBXL9P, TMEM208, TSNAXIP1,
RANBP10, PSMB10, NFATC3, SLC7A6, RNU4-30P, TANGO6, AC009137.1, PDF, NIP7, COG8, TERF2, CYB5B, ZNF19, PKD1L3, HP, HPR, ZFHX3-AS1, AC116667.1, ENSG00000261227, AC009120.5, CFDP1, AC009163.7, ENSG00000260797, MAF, LINC01229,
LINC01227, ENSG00000279841, ENSG00000289733, HSD17B2, MEAK7, COX4I1, EMC8, CDT1, LOC128462377, CHMP1A, SPATA33, AC010538.1, SPIRE2, TCF25, URAHP, GEMIN4, DBIL5P, LOC101927727, ABR, ENSG00000279562, TSR1, ENSG00000289388, SGSM2, ENSG00000280280, ASPA,
NCBP3, ENSG00000263219, ENSG00000280254, PSMB6, C17orf107, ENO3, NLRP1, YBX2, ENSG00000224647, KCTD11, PLSCR3, NLGN2, TMEM256, ENSG00000262481, AC113189.1, MPDU1, MPDU1-AS1, SOX15, TP53, MIR4521, AURKB, KRABD2, AC135178.4, NDEL1, USP43,
AC118755.2, ENSG00000264176, ZNF18, ENSG00000289910, LINC02093, ENSG00000230647, LOC124903940, COPS3, ENSG00000273948, ENSG00000274836, DRC3, TOM1L2, MIEF2, AC124066.1, KSR1, NOS2, FLOT2, AC024267.6, MYO18A, BLMH, TMIGD1, ADAP2, RAB11FIP4, ENSG00000278977, MIR193A,
AC003101.2, ENSG00000277511, RHOT1, AC005899.8, LIG3, NLE1, SLFN12L, CCL4, CCL4L2, ENSG00000276755, MRM1, ENSG00000289110, MIR378J, SOCS7, EPOP, PCGF2, LOC100287808, LASP1, PLXDC1, FBXL20, AC005288.1, WIPF2, ENSG00000278918, CCR7, KRT222,
ENSG00000264058, KRTAP4-2, KRT16, KRT42P, RNA5SP442, KLHL10, NKIRAS2, STAT5B, STAT3, EZH1, BECN1, MIR6781, G6PC1, IFI35, LINC00910, ENSG00000288909, RNU6-406P, WHSC1L2P, ENSG00000267604, LSM12, RUNDC3A, SLC25A39, LOC124904009, ENSG00000267634, HEXIM1,
AC142472.1, ENSG00000264070, ENSG00000291175, KANSL1, KANSL1-AS1, GOSR2, ENSG00000261886, ENSG00000262633, OSBPL7, PNPO, ENSG00000234494, NFE2L1, NFE2L1-DT, AC004477.3, CBX1, SNF8, ENSG00000289021, ENSG00000229944, AC006487.2, AC027801.3, AC002401.4, ACSF2, MYCBPAP, AC021491.1, SRSF1,
ENSG00000266086, ENSG00000279069, MKS1, LOC105371841, TSPOAP1-AS1, ENSG00000285897, ENSG00000290039, RNVU1-34, PRR11, SKA2, ENSG00000278863, MIR21, PPM1D, RN7SL606P, AC080038.2, TACO1, TCAM1P, PRR29-AS1, ERN1, ENSG00000289957, SNORD104, SNHG25, SNORA50C, ENSG00000281311, ENSG00000271779,
GNA13, RGS9, LINC02563, PSMD12, ARSG, PRKAR1A, ENSG00000230258, CDC42EP4, AC137735.1, ENSG00000288006, TTYH2, MGC16275, DNAI2, GPRC5C, SLC16A5, JPT1, GRB2, MIR3678, TMEM94, CASKIN2, TSEN54, LLGL2, SRP68, UBALD2, AANAT,
UBE2O, SNHG16, AC015802.4, AC005837.4, ENSG00000267676, SOCS3, SOCS3-DT, RN7SL454P, CBX8, CARD14, ENSG00000290024, ENSG00000289764, AC139530.1, ENSG00000262660, MRPL12, AC129510.2, AC132872.2, SLC16A3, CYBC1, AC132938.6, FOXK2, FN3K, QTGAL, TYMS, ENSG00000176912,
AP001178.1, ENOSF1, YES1, ENSG00000263396, MYOM1, LOC124900409, AP001180.2, ENSG00000263682, AP005264.4, ENSG00000279285, ENSG00000280302, ENSG00000289550, SPIRE1, LDLRAD4, ENSG00000279962, AC006557.3, AC106037.3, ENSG00000265758, RBBP8, AC090912.1, MIR4741, CABLES1, AC090772.1, OSBPL1A, SS18,
CDH2, TTR, ENSG00000280380, AC007998.4, RPRD1A, COSMOC, ENSG00000267088, SETBP1, ENSG00000267101, ATP5F1A, RNU6-1131P, SKOR2, CTIF, ENSG00000266997, MYO5B, ENSG00000267591, RAB27B, ATP8B1-AS1, MIR122HG, ENSG00000267597, SERPINB7, RTTN, LOC105372180, LINC01909, LINC01893,
AC027575.2, RPL26P35, SLC66A2, AC010641.2, KISS1R, ABCA7, CBARP, ENSG00000267778, ATP5F1D, ENSG00000279488, UQCR11, ENSG00000267059, REXO1, ABHD17A, MIR7850, MFSD12, AC005786.2, PIP5K1C, ZFR2, DAPK3, CREB3L3, TIPE1, FUT5, GTF2F1, ENSG00000214347,
MIR6790, ENSG00000268742, RPL7P50, C3, ENSG00000290427, ENSG00000269761, CD320, MARCHF2, ZNF317, ZNF562, MIR5589, S1PR2, ICAM4, CDC37, MIR1181, DNM2, MIR638, MIR6793, ANGPTL8, ENSG00000267174, ENSG00000196826, ZNF564, FBXW9, ENSG00000267582, BRME1,
CC2D1A, ADGRL1-AS1, ENSG00000267147, NDUFB7, OR10H3, UCA1, CLEC4OP, ENSG00000267517, TPM4, ENSG00000279977, MYO9B, HAUS8, MRPL34, KXD1, TSSK6, NDUFA13, ENSG00000258674, ZNF276-AS1, ZNF254, AC092279.1, AC005307.1, AC008798.2, RPL9P32, ANKRD27, RGS9BP,
RHPN2, CEBPA, CEBPA-DT, AC008738.2, ENSG00000221857, FXYD1, ENSG00000279619, HAMP, SBSN, GAPDHS, SDHAF1, AC092295.1, ZNF260, ZNF571-AS1, DPF1, CATSPERG, FBXO17, FBXO27, GMFG, SAMD4B, AC011445.2, ENSG00000288919, SUPT5H, EID2B, AC011500.3,
FBL, ZNF546, PRX, SERTAD1, AC010271.2, LTBP4, CYP2B6, PCAT19, ARHGEF1, RABAC1, ZNF574, ENSG00000289115, PLAUR, SMG9, ZNF233, CEACAM16-AS1, TOMM40, ENSG00000267282, CLPTM1, AC011481.1, NKPD1, LOC105372424, LOC93429, CALM3, PPP5D1P,
NPAS1, GRWD1, HSD17B14, NUCB1, FTL, GYS1, RUVBL2, CGB2, ENSG00000268669, ENSG00000269706, LIN7B, PIH1D1, RPS11, FCGRT, ENSG00000269352, ZNF473, ENSG00000287001, AC008655.1, AC008655.2, CEACAM18, FPR1, ZNF613, ZNF614, ZNF331, ENSG00000224579,
LENG8-AS1, ENSG00000267265, GP6, ENSG00000267110, PPP6R1, KMT5C, ZNF628, ENSG00000269859, SSC5D, ZNF581, PEG3, ZNF805, ZNF749, ZNF550, ZNF587B, ZNF814, ZNF8-ERVK3-1, ZNF8-DT, ZNF8, ZSCAN22, LOC105372480, MZF1, ENSG00000233684, RPS7, LOC124907726,
ENSG00000230515, LOC101929510, ENSG00000236790, U91324.1, ID2, YWHAQ, ODC1, ENSG00000257135, ENSG00000230952, AC099344.2, GREB1, SMC6, GEN1, TTC32, ENSG00000271991, WDR35, WDR35-DT, AC012065.1, APOB, AC010872.2, LOC100507562, UBXN2A, TP53I3, AC008073.1, NCOA1,
AC013267.2, ENSG00000217643, TMEM214, CAD, EIF2B4, SNX17, ENSG00000277035, XDH, ENSG00000270422, SPAST, BIRC6-AS2, LTBP1, SULT6B1, CEBPZOS, QPCT, ATL2, LINC02613, ENSG00000271443, ENSG00000229692, THUMPD2, LOC101929667, LINC01913, DYNC2LI1, ENSG00000273106, ENSG00000285542,
AC093732.1, ENSG00000234690, MSH6, ENSG00000201010, NRXN1, AC008280.3, TSPYL6, RNU6-634P, PNPT1, ENSG00000226702, FANCL, AC007250.1, ENSG00000233723, AC010733.2, SANBR, ENSG00000213486, MDH1, WDPCP, ENSG00000290118, AFTPH, ENSG00000260101, RPL11P1, RN7SL635P, VTRNA2-2P, AC007403.1,
PCBP1, TIMCC, AC022201.2, ANKRD53, STAMBP, WBP1, EVA1A, CTNNA2, AC062037.3, MAT2A, TMEM150A, MRPL35, RPIA, ENSG00000291176, STARD7, ENSG00000204685, NCAPH, AC092675.1, UNC50, COA5, CNOT11, CREG2, IL1R2, TGFBRAP1, CCDC138,
BUB1, LOC105373554, MIR4435-2HG, ANAPC1, RN7SL297P, ENSG00000231747, LOC124907871, PAX8-AS1, DDX18, ENSG00000226856, PTPN4, RALB, TSN, SFT2D3, SMPD4, MZT2B, AC097532.2, AC097532.3, NCKAP5, HNMT, LINC02631, AC092620.2, LRP1B, KYNU, QTMAN,
TEX41, EPC2, LINC01818, RBM43, TNFAIP6, KCNJ3, AC061961.1, UPP2, PKP4-AS1, RBMS1, AC008063.2, COBLL1, KLHL41, PHOSPHO2, CFAP210, ENSG00000213160, LOC124900531, SSB, ENSG00000234350, ENSG00000232555, ENSG00000232788, HOXD1, HAGLR, MIR7704, PDE11A,
OSBPL6, PJVK, AC093911.1, DUSP19, AC093639.3, ENSG00000227227, GULP1, HIBCH, NAB1, AC006460.2, AC006460.1, CAVIN2, LINC01827, HECW2, SPATS2L, ENSG00000244301, NDUFB3, HYCC2, CFLAR-AS1, RPL13AP12, ENSG00000204196, LOC729532, ENSG00000229647, ENSG00000223725, METTL21A,
ENSG00000228111, ENSG00000288732, ENSG00000289002, AC072062.1, ABCA12, PECR, TMEM169, MARCHF4, AC073321.1, DIRC3, MIR6809, TMBIM1, PNKD, BCS1L, ZNF142, CFAP65-AS1, NHEJ1, ENSG00000290093, STK16, GLB1L, TUBA4B, ENSG00000290000, MIR4439, ENSG00000230621, AGFG1,
MIR5703, SLC19A3, DAW1, ENSG00000183514, LINC01807, PID1, RNU1-93P, NPPC, EIF4E2, TIGD1, MIR5001, UGT1A9, UGT1A4, AC005538.3, ENSG00000280744, AC084030.1, RAB17, RAB17-DT, LRRFIP1, AC124861.1, ANKMY1, DUSP28, AGXT, MTERF4, ENSG00000289253,
PPP1R7, PASK, RNA5SP122, ATG4B, THAP4, DTYMK, ING5, NRSN2-AS1, SOX12, LOC100289473, AL117335.1, PDYN-AS1, ZNF343, LINC01730, SMOX, LINC01433, AL133396.2, CRLS1, MCM8-AS1, FERMT1, AL080248.1, HSPBAP1P1, AL354824.1, JAG1, AL161938.1,
AL136460.1, PET117, AL121759.2, LOC105372564, LINC00656, AL157413.1, ACSS1, ABHD12, GINS1, ZNF337, ENSG00000226465, AL078587.2, HM13, XPOTP1, CDC42P1, ENSG00000231034, TP53INP2, NCOA6, EDEM2, PROCR, MMP24OS, FER1L4, ENSG00000289872, SCAND1, SRC,
LBP, SNHG35, PLCG1, PLCG1-AS1, ENSG00000226243, LINC01260, SLPI, AL162458.1, NCOA5, ZNF334, LOC100131496, ENSG00000224565, LINC01271, PTPN1, ENSG00000236352, AL109806.2, AL157414.4, PCK1, LINC01742, VAPB, ENSG00000223669, BIRC7, GMEB2, MHENCR, ENSG00000268858,
TCEA2, ANKRD20A11P, ABCC13, ENSG00000234340, ENSG00000226043, ENSG00000232855, URB1, ENSG00000256073, USF1P1, ATP5PO, CLDN14, ENSG00000237646, DSCR9, GET1-SH3BGR, LCA5L, MIR6508, NDUFV3, PKNOX1, ENSG00000288593, TRAPPC10, CFAP410, AP001062.2, LRRC3, LRRC3-DT, ENSG00000274225,
ENSG00000288842, ENSG00000288885, SPATC1L, ENSG00000228404, PRMT2, IGKV3OR22-2, HDHD5, HDHD5-AS1, ENSG00000236325, ENSG00000231004, ENSG00000232305, SLC25A18, AC007666.2, LINC01634, AC007326.2, AC004471.1, HIRA, GNB1L, RTL10, ENSG00000289960, TXNRD2, COMT, MIR4761, MED15, AC007731.3
